Organism: Homo sapiens
Source: Enrichr library PheWeb 2019
Set type: genes mapped to variants associated with a trait
Resource: http://pheweb.sph.umich.edu/

Genes (18):
VMO1, ACTL8, FGD4, LHFPL6, PLCD3, DSPP, NMT1, CRMP1, NAV2, EVC, LARGE1, MYCN, PYGO1, MACROD2, TMEM74B, GABRB1, BCAT2, PTS

Gene list: Absent or infrequent menstruation
